arsenite methyltransferase activity
Gallus gallus, Gene Ontology annotations

Catalysis of the reaction: S-adenosyl-L-methionine + arsenite = S-adenosyl-L-homocysteine + methylarsonate.

Identifier: GO:0030791
Parent terms: is a S-adenosylmethionine-dependent methyltransferase activity
Aspect: molecular function
Evidence codes: IBA biological aspect of ancestor; IEA electronic annotation

Genes annotated directly (2):
- AS3MT (arsenite methyltransferase): enables, IEA; IBA
- N6AMT1 (N-6 adenine-specific DNA methyltransferase 1 (putative)): enables, IEA
